Organism: Xenopus laevis
Source: Alliance of Genome Resources disease annotations
Evidence codes: IEA electronic annotation

Associated genes (5):
- ccnd1.S (cyclin D1 S homeolog): marker via orthology, IEA based on CCND1 (Hsa)
- ptges.L (prostaglandin E synthase L homeolog): marker via orthology, IEA based on PTGES (Hsa)
- ptges.S (prostaglandin E synthase S homeolog): marker via orthology, IEA based on PTGES (Hsa)
- ccnd1.L (cyclin D1 L homeolog): marker via orthology, IEA based on CCND1 (Hsa)
- top2a.L (DNA topoisomerase II alpha L homeolog): marker via orthology, IEA based on TOP2A (Hsa)

Disease: penile benign neoplasm
Identifier: DOID:11624
Parent terms: is a male reproductive organ benign neoplasm; is a Penile Neoplasms
